Phenotype: sensitive to DNA damage during mitotic S phase
Species: Schizosaccharomyces pombe
Database: PomBase single-locus phenotype annotations
Description: A cell phenotype observed in the vegetative growth phase of the life cycle in which cells show increased sensitivity to DNA damage during S phase of the mitotic cell cycle.
Identifier: FYPO:0003990
Synonyms: decreased growth during cellular response to DNA damage during mitotic S phase; decreased vegetative cell population growth during cellular response to DNA damage during mitotic S phase; hypersensitive to DNA damage during mitotic S phase; sensitive to DNA damage during mitotic S phase during vegetative growth
Parent terms: is a sensitive to DNA damage

Genes whose perturbation gives this phenotype (1):
- mcl1 (DNA polymerase alpha accessory factor Mcl1): mcl1+ (wild_type, Knockdown, cell growth assay) PMID:15643072
